leucyl-tRNA aminoacylation
Sus scrofa, Gene Ontology annotations

The process of coupling leucine to leucyl-tRNA, catalyzed by leucyl-tRNA synthetase. The leucyl-tRNA synthetase is a class-I synthetase. The activated amino acid is transferred to the 2'-OH group of a leucine-accetping tRNA. The 2'-O-aminoacyl-tRNA will ultimately migrate to the 3' position via transesterification.

Identifier: GO:0006429
Parent terms: is a tRNA aminoacylation for protein translation
Aspect: biological process
Evidence codes: IBA biological aspect of ancestor; IEA electronic annotation

Genes annotated directly (2):
- LARS1 (leucyl-tRNA synthetase 1): involved in, IEA; IBA
- LARS2 (leucyl-tRNA synthetase 2, mitochondrial): involved in, IEA; IBA
